# LMTK3 (lemur tail kinase 3)

Organism: Homo sapiens
Source: TransmiR v3, ChIP-seq

Level 1: binding at a predicted promoter (9):
hsa-mir-10396a, hsa-mir-23b, hsa-mir-24-1, hsa-mir-27b, hsa-mir-339, hsa-mir-3648-2, hsa-mir-6081, hsa-mir-663a, hsa-mir-8078

Level 2: binding at a promoter supported by high-throughput data (7):
hsa-mir-2278, hsa-mir-1322, hsa-mir-4727, hsa-mir-588, hsa-mir-4782, hsa-mir-4786, hsa-mir-3192
